IL2-mediated signaling events
Rattus norvegicus, NCI-Nature Pathway Interaction Database, Enrichment Map gene sets

Note: members projected from human orthologs

Genes (52):
Lck Nras Map2k1 Ptpn11 Socs1 Mapk3 Cdk2 Bcl2 Il2rg Fos Jun Ptk2b Raf1 Rasa1 Prkcb Cish Mapkapk2 Ikzf3 Il2ra Il2 Stat5b Shc1 Stat3 Map2k2 Prkce
Syk Ifng Mapk14 Fyn Sos1 Stat1 Grb2 Mapk11 Mapk8 Rhoa Irs1 Mapk9 Pik3r1 Stat5a Kras Socs2 Stam Irs2 Dok2 Socs3 Mapk1 Gab2 Myc Stam2 Hras
Jak1 Jak3
